Cell type: Intermediate exhausted T cell, Undefined
Species: Homo sapiens
Database: CellMarker 2.0
Papers: Memory T-Cell Heterogeneity and Terminology. Cold Spring Harbor perspectives in biology 2021 (PMID 33782027)
Tissue: Undefined
Condition: normal

Marker genes (1):
- TBX21 (T-box transcription factor 21): reported as T-bet; review (PMID 33782027)
